heat sensitivity: decreased (part 1 of 5)
Saccharomyces cerevisiae S288C, Saccharomyces Genome Database phenotype annotations

Sensitivity to temperatures that are higher than optimal growth temperature.

Genes whose perturbation gives this phenotype (863):
- QCR6: null, systematic mutation set, elevated temperature, ramp temperature from ambient to 30 deg C immediately, hold 1 min at 30 deg C, ramp temperature from PMID:21814286
- TCO89: null, systematic mutation set, elevated temperature, ramp temperature from ambient to 30 deg C immediately, hold 1 min at 30 deg C, ramp temperature from PMID:21814286
- HIS4: null, systematic mutation set, elevated temperature, ramp temperature from ambient to 30 deg C immediately, hold 1 min at 30 deg C, ramp temperature from PMID:21814286
- TMA46: null, systematic mutation set, elevated temperature, ramp temperature from ambient to 30 deg C immediately, hold 1 min at 30 deg C, ramp temperature from PMID:21814286
- YOL037C: null, systematic mutation set, elevated temperature, ramp temperature from ambient to 30 deg C immediately, hold 1 min at 30 deg C, ramp temperature from PMID:21814286
- FRT1: null, systematic mutation set, elevated temperature, ramp temperature from ambient to 30 deg C immediately, hold 1 min at 30 deg C, ramp temperature from PMID:21814286
- VPS45 (Vps45p): null, systematic mutation set, elevated temperature, ramp temperature from ambient to 30 deg C immediately, hold 1 min at 30 deg C, ramp temperature from PMID:21814286
- AHC1: null, systematic mutation set, elevated temperature, ramp temperature from ambient to 30 deg C immediately, hold 1 min at 30 deg C, ramp temperature from PMID:21814286
- YMR262W: null, systematic mutation set, elevated temperature, ramp temperature from ambient to 30 deg C immediately, hold 1 min at 30 deg C, ramp temperature from PMID:21814286
- PMT3: null, systematic mutation set, elevated temperature, ramp temperature from ambient to 30 deg C immediately, hold 1 min at 30 deg C, ramp temperature from PMID:21814286
- SSA2 (Hsp70 family chaperone SSA2): null, systematic mutation set, elevated temperature, ramp temperature from ambient to 30 deg C immediately, hold 1 min at 30 deg C, ramp temperature from PMID:21814286
- PRM3: null, systematic mutation set, elevated temperature, ramp temperature from ambient to 30 deg C immediately, hold 1 min at 30 deg C, ramp temperature from PMID:21814286
- ASN2: null, systematic mutation set, elevated temperature, ramp temperature from ambient to 30 deg C immediately, hold 1 min at 30 deg C, ramp temperature from PMID:21814286
- RNQ1: null, systematic mutation set, elevated temperature, ramp temperature from ambient to 30 deg C immediately, hold 1 min at 30 deg C, ramp temperature from PMID:21814286
- THI4: null, systematic mutation set, elevated temperature, ramp temperature from ambient to 30 deg C immediately, hold 1 min at 30 deg C, ramp temperature from PMID:21814286
- YDR042C: null, systematic mutation set, elevated temperature, ramp temperature from ambient to 30 deg C immediately, hold 1 min at 30 deg C, ramp temperature from PMID:21814286
- HSM3: null, systematic mutation set, elevated temperature, ramp temperature from ambient to 30 deg C immediately, hold 1 min at 30 deg C, ramp temperature from PMID:21814286
- PRC1: null, systematic mutation set, elevated temperature, ramp temperature from ambient to 30 deg C immediately, hold 1 min at 30 deg C, ramp temperature from PMID:21814286
- TSR3: null, systematic mutation set, elevated temperature, ramp temperature from ambient to 30 deg C immediately, hold 1 min at 30 deg C, ramp temperature from PMID:21814286
- SPO75: null, systematic mutation set, elevated temperature, ramp temperature from ambient to 30 deg C immediately, hold 1 min at 30 deg C, ramp temperature from PMID:21814286
- FZF1: null, systematic mutation set, elevated temperature, ramp temperature from ambient to 30 deg C immediately, hold 1 min at 30 deg C, ramp temperature from PMID:21814286
- FSH3: null, systematic mutation set, elevated temperature, ramp temperature from ambient to 30 deg C immediately, hold 1 min at 30 deg C, ramp temperature from PMID:21814286
- SNT2: null, systematic mutation set, elevated temperature, ramp temperature from ambient to 30 deg C immediately, hold 1 min at 30 deg C, ramp temperature from PMID:21814286
- SAE3: null, systematic mutation set, elevated temperature, ramp temperature from ambient to 30 deg C immediately, hold 1 min at 30 deg C, ramp temperature from PMID:21814286
- YKU70: null, systematic mutation set, elevated temperature, ramp temperature from ambient to 30 deg C immediately, hold 1 min at 30 deg C, ramp temperature from PMID:21814286
- FIR1: null, systematic mutation set, elevated temperature, ramp temperature from ambient to 30 deg C immediately, hold 1 min at 30 deg C, ramp temperature from PMID:21814286
- EOS1: null, systematic mutation set, elevated temperature, ramp temperature from ambient to 30 deg C immediately, hold 1 min at 30 deg C, ramp temperature from PMID:21814286
- TPK2: overexpression, systematic mutation set, elevated temperature (39°C), abrogates toxicity PMID:27693355
- IRC6: null, systematic mutation set, elevated temperature, ramp temperature from ambient to 30 deg C immediately, hold 1 min at 30 deg C, ramp temperature from PMID:21814286
- YCL023C: null, systematic mutation set, elevated temperature, ramp temperature from ambient to 30 deg C immediately, hold 1 min at 30 deg C, ramp temperature from PMID:21814286
- FYV1: null, systematic mutation set, elevated temperature, ramp temperature from ambient to 30 deg C immediately, hold 1 min at 30 deg C, ramp temperature from PMID:21814286
- YOR376W: null, systematic mutation set, elevated temperature, ramp temperature from ambient to 30 deg C immediately, hold 1 min at 30 deg C, ramp temperature from PMID:21814286
- NCA3: null, systematic mutation set, elevated temperature, ramp temperature from ambient to 30 deg C immediately, hold 1 min at 30 deg C, ramp temperature from PMID:21814286
- ATG9: null, systematic mutation set, elevated temperature, ramp temperature from ambient to 30 deg C immediately, hold 1 min at 30 deg C, ramp temperature from PMID:21814286
- RTN2: null, systematic mutation set, elevated temperature, ramp temperature from ambient to 30 deg C immediately, hold 1 min at 30 deg C, ramp temperature from PMID:21814286
- BOR1: null, systematic mutation set, elevated temperature, ramp temperature from ambient to 30 deg C immediately, hold 1 min at 30 deg C, ramp temperature from PMID:21814286
- GLN3: null, systematic mutation set, elevated temperature, ramp temperature from ambient to 30 deg C immediately, hold 1 min at 30 deg C, ramp temperature from PMID:21814286
- CSI2: null, systematic mutation set, elevated temperature, ramp temperature from ambient to 30 deg C immediately, hold 1 min at 30 deg C, ramp temperature from PMID:21814286
- IST1: null, systematic mutation set, elevated temperature, ramp temperature from ambient to 30 deg C immediately, hold 1 min at 30 deg C, ramp temperature from PMID:21814286
- YOR186W: null, systematic mutation set, elevated temperature, ramp temperature from ambient to 30 deg C immediately, hold 1 min at 30 deg C, ramp temperature from PMID:21814286
- YIL165C: null, systematic mutation set, elevated temperature, ramp temperature from ambient to 30 deg C immediately, hold 1 min at 30 deg C, ramp temperature from PMID:21814286
- SPI1: null, systematic mutation set, elevated temperature, ramp temperature from ambient to 30 deg C immediately, hold 1 min at 30 deg C, ramp temperature from PMID:21814286
- YGR127W: null, systematic mutation set, elevated temperature, ramp temperature from ambient to 30 deg C immediately, hold 1 min at 30 deg C, ramp temperature from PMID:21814286
- PNS1 (Pns1p): null, systematic mutation set, elevated temperature, ramp temperature from ambient to 30 deg C immediately, hold 1 min at 30 deg C, ramp temperature from PMID:21814286
- YHB1: null, systematic mutation set, elevated temperature, ramp temperature from ambient to 30 deg C immediately, hold 1 min at 30 deg C, ramp temperature from PMID:21814286
- YLH47: null, classical genetics, elevated temperature (37°C) PMID:16476776
- MEK1: null, systematic mutation set, elevated temperature, ramp temperature from ambient to 30 deg C immediately, hold 1 min at 30 deg C, ramp temperature from PMID:21814286
- HXT12: null, systematic mutation set, elevated temperature, ramp temperature from ambient to 30 deg C immediately, hold 1 min at 30 deg C, ramp temperature from PMID:21814286
- ERV46: null, systematic mutation set, elevated temperature, ramp temperature from ambient to 30 deg C immediately, hold 1 min at 30 deg C, ramp temperature from PMID:21814286
- YSP3: null, systematic mutation set, elevated temperature, ramp temperature from ambient to 30 deg C immediately, hold 1 min at 30 deg C, ramp temperature from PMID:21814286
- REV7: null, systematic mutation set, elevated temperature, ramp temperature from ambient to 30 deg C immediately, hold 1 min at 30 deg C, ramp temperature from PMID:21814286
- RPL31B: null, systematic mutation set, elevated temperature, ramp temperature from ambient to 30 deg C immediately, hold 1 min at 30 deg C, ramp temperature from PMID:21814286
- MRPL51: null, systematic mutation set, elevated temperature, ramp temperature from ambient to 30 deg C immediately, hold 1 min at 30 deg C, ramp temperature from PMID:21814286
- UFD2: null, systematic mutation set, elevated temperature, ramp temperature from ambient to 30 deg C immediately, hold 1 min at 30 deg C, ramp temperature from PMID:21814286
- TRP2: null, systematic mutation set, elevated temperature, ramp temperature from ambient to 30 deg C immediately, hold 1 min at 30 deg C, ramp temperature from PMID:21814286
- ATG7: null, systematic mutation set, elevated temperature, ramp temperature from ambient to 30 deg C immediately, hold 1 min at 30 deg C, ramp temperature from PMID:21814286
- MGA1: null, systematic mutation set, elevated temperature, ramp temperature from ambient to 30 deg C immediately, hold 1 min at 30 deg C, ramp temperature from PMID:21814286
- VPS34: null, systematic mutation set, elevated temperature, ramp temperature from ambient to 30 deg C immediately, hold 1 min at 30 deg C, ramp temperature from PMID:21814286
- UFO1: null, systematic mutation set, elevated temperature, ramp temperature from ambient to 30 deg C immediately, hold 1 min at 30 deg C, ramp temperature from PMID:21814286
- HAA1: null, systematic mutation set, elevated temperature, ramp temperature from ambient to 30 deg C immediately, hold 1 min at 30 deg C, ramp temperature from PMID:21814286
- AQY1: null, classical genetics, elevated temperature (40°C), increased relative growth at the elevated temperature of 40°C, after a prior freeze-thaw with an inc PMID:40076774
- RPL20A: null, systematic mutation set, elevated temperature, ramp temperature from ambient to 30 deg C immediately, hold 1 min at 30 deg C, ramp temperature from PMID:21814286
- ATE1: null, classical genetics, elevated temperature (40°C) PMID:27685622
- UPA2: null, systematic mutation set, elevated temperature, ramp temperature from ambient to 30 deg C immediately, hold 1 min at 30 deg C, ramp temperature from PMID:21814286
- TUM1: null, systematic mutation set, elevated temperature, ramp temperature from ambient to 30 deg C immediately, hold 1 min at 30 deg C, ramp temperature from PMID:21814286
- PKP2: null, systematic mutation set, elevated temperature, ramp temperature from ambient to 30 deg C immediately, hold 1 min at 30 deg C, ramp temperature from PMID:21814286
- TPK3: overexpression, systematic mutation set, elevated temperature (39°C), abrogates toxicity PMID:27693355
- POM33: null, systematic mutation set, elevated temperature, ramp temperature from ambient to 30 deg C immediately, hold 1 min at 30 deg C, ramp temperature from PMID:21814286
- YDL218W (uncharacterized protein): null, systematic mutation set, elevated temperature, ramp temperature from ambient to 30 deg C immediately, hold 1 min at 30 deg C, ramp temperature from PMID:21814286
- VTH1: null, systematic mutation set, elevated temperature, ramp temperature from ambient to 30 deg C immediately, hold 1 min at 30 deg C, ramp temperature from PMID:21814286
- GSP2: null, systematic mutation set, elevated temperature, ramp temperature from ambient to 30 deg C immediately, hold 1 min at 30 deg C, ramp temperature from PMID:21814286
- LSP1: null, systematic mutation set, elevated temperature, ramp temperature from ambient to 30 deg C immediately, hold 1 min at 30 deg C, ramp temperature from PMID:21814286
- SPO23: null, systematic mutation set, elevated temperature, ramp temperature from ambient to 30 deg C immediately, hold 1 min at 30 deg C, ramp temperature from PMID:21814286
- KDX1: null, systematic mutation set, elevated temperature, ramp temperature from ambient to 30 deg C immediately, hold 1 min at 30 deg C, ramp temperature from PMID:21814286
- SPE4: null, systematic mutation set, elevated temperature, ramp temperature from ambient to 30 deg C immediately, hold 1 min at 30 deg C, ramp temperature from PMID:21814286
- SNU66: null, systematic mutation set, elevated temperature, ramp temperature from ambient to 30 deg C immediately, hold 1 min at 30 deg C, ramp temperature from PMID:21814286
- CBF1: null, systematic mutation set, elevated temperature, ramp temperature from ambient to 30 deg C immediately, hold 1 min at 30 deg C, ramp temperature from PMID:21814286
- PRM15: null, systematic mutation set, elevated temperature, ramp temperature from ambient to 30 deg C immediately, hold 1 min at 30 deg C, ramp temperature from PMID:21814286
- CHA4: null, systematic mutation set, elevated temperature, ramp temperature from ambient to 30 deg C immediately, hold 1 min at 30 deg C, ramp temperature from PMID:21814286
- YER152C: null, systematic mutation set, elevated temperature, ramp temperature from ambient to 30 deg C immediately, hold 1 min at 30 deg C, ramp temperature from PMID:21814286
- MSG5: null, systematic mutation set, elevated temperature, ramp temperature from ambient to 30 deg C immediately, hold 1 min at 30 deg C, ramp temperature from PMID:21814286
- REI1: null, systematic mutation set, elevated temperature, ramp temperature from ambient to 30 deg C immediately, hold 1 min at 30 deg C, ramp temperature from PMID:21814286
- MRX20: null, systematic mutation set, elevated temperature, ramp temperature from ambient to 30 deg C immediately, hold 1 min at 30 deg C, ramp temperature from PMID:21814286
- YPT52 (Rab family GTPase YPT52): null, systematic mutation set, elevated temperature, ramp temperature from ambient to 30 deg C immediately, hold 1 min at 30 deg C, ramp temperature from PMID:21814286
- ATG19 (Atg19p): null, systematic mutation set, elevated temperature, ramp temperature from ambient to 30 deg C immediately, hold 1 min at 30 deg C, ramp temperature from PMID:21814286
- CLN3: null, systematic mutation set, elevated temperature, ramp temperature from ambient to 30 deg C immediately, hold 1 min at 30 deg C, ramp temperature from PMID:21814286
- ERV14: null, classical genetics, elevated temperature (40°C), growth decreased relative to wt at temperatures above 40°C PMID:42026727
- HOT13: null, systematic mutation set, elevated temperature, ramp temperature from ambient to 30 deg C immediately, hold 1 min at 30 deg C, ramp temperature from PMID:21814286
- BEM2: conditional, classical genetics, elevated temperature (37°C) PMID:1996092
- YDL071C: null, systematic mutation set, elevated temperature, ramp temperature from ambient to 30 deg C immediately, hold 1 min at 30 deg C, ramp temperature from PMID:21814286
- RIT1 (tRNA A64-2'-O-ribosylphosphate transferase): null, systematic mutation set, elevated temperature, ramp temperature from ambient to 30 deg C immediately, hold 1 min at 30 deg C, ramp temperature from PMID:21814286
- YMR254C: null, systematic mutation set, elevated temperature, ramp temperature from ambient to 30 deg C immediately, hold 1 min at 30 deg C, ramp temperature from PMID:21814286
- RPS10A: null, systematic mutation set, elevated temperature, ramp temperature from ambient to 30 deg C immediately, hold 1 min at 30 deg C, ramp temperature from PMID:21814286
- VAM10: null, systematic mutation set, elevated temperature, ramp temperature from ambient to 30 deg C immediately, hold 1 min at 30 deg C, ramp temperature from PMID:21814286
- MFG1: null, systematic mutation set, elevated temperature, ramp temperature from ambient to 30 deg C immediately, hold 1 min at 30 deg C, ramp temperature from PMID:21814286
- DOC1: null, systematic mutation set, elevated temperature, ramp temperature from ambient to 30 deg C immediately, hold 1 min at 30 deg C, ramp temperature from PMID:21814286
- ERV41: null, systematic mutation set, elevated temperature, ramp temperature from ambient to 30 deg C immediately, hold 1 min at 30 deg C, ramp temperature from PMID:21814286
- ATF1 (alcohol O-acetyltransferase): null, systematic mutation set, elevated temperature, ramp temperature from ambient to 30 deg C immediately, hold 1 min at 30 deg C, ramp temperature from PMID:21814286
- ULS1: null, systematic mutation set, elevated temperature, ramp temperature from ambient to 30 deg C immediately, hold 1 min at 30 deg C, ramp temperature from PMID:21814286
- AIM29 (Aim29p): null, systematic mutation set, elevated temperature, ramp temperature from ambient to 30 deg C immediately, hold 1 min at 30 deg C, ramp temperature from PMID:21814286
- RAD17: null, systematic mutation set, elevated temperature, ramp temperature from ambient to 30 deg C immediately, hold 1 min at 30 deg C, ramp temperature from PMID:21814286
- FKH1: overexpression, systematic mutation set, elevated temperature (39°C), abrogates toxicity PMID:27693355
- YBP2 (Ybp2p): null, systematic mutation set, elevated temperature, ramp temperature from ambient to 30 deg C immediately, hold 1 min at 30 deg C, ramp temperature from PMID:21814286
- CAR1: null, classical genetics, elevated temperature (40°C), increased relative growth at the elevated temperature of 40°C, after a prior freeze-thaw with an inc PMID:40076774
- ELO2: overexpression, systematic mutation set, elevated temperature (39°C), abrogates toxicity PMID:27693355
- UGO1: overexpression, systematic mutation set, elevated temperature (39°C), abrogates toxicity PMID:27693355
- SPS4: null, systematic mutation set, elevated temperature, ramp temperature from ambient to 30 deg C immediately, hold 1 min at 30 deg C, ramp temperature from PMID:21814286
- SHM2: null, systematic mutation set, elevated temperature, ramp temperature from ambient to 30 deg C immediately, hold 1 min at 30 deg C, ramp temperature from PMID:21814286
- MMM1: null, systematic mutation set, elevated temperature, ramp temperature from ambient to 30 deg C immediately, hold 1 min at 30 deg C, ramp temperature from PMID:21814286
- LSB1: null, systematic mutation set, elevated temperature, ramp temperature from ambient to 30 deg C immediately, hold 1 min at 30 deg C, ramp temperature from PMID:21814286
- FRE3: null, systematic mutation set, elevated temperature, ramp temperature from ambient to 30 deg C immediately, hold 1 min at 30 deg C, ramp temperature from PMID:21814286
- YCH1 (phosphatase YCH1): null, systematic mutation set, elevated temperature, ramp temperature from ambient to 30 deg C immediately, hold 1 min at 30 deg C, ramp temperature from PMID:21814286
- YOL085C: null, systematic mutation set, elevated temperature, ramp temperature from ambient to 30 deg C immediately, hold 1 min at 30 deg C, ramp temperature from PMID:21814286
- DRE2: overexpression, systematic mutation set, elevated temperature (39°C), abrogates toxicity PMID:27693355
- YAL065C: null, systematic mutation set, elevated temperature, ramp temperature from ambient to 30 deg C immediately, hold 1 min at 30 deg C, ramp temperature from PMID:21814286
- HST3: null, systematic mutation set, elevated temperature, ramp temperature from ambient to 30 deg C immediately, hold 1 min at 30 deg C, ramp temperature from PMID:21814286
- PYK2: null, systematic mutation set, elevated temperature, ramp temperature from ambient to 30 deg C immediately, hold 1 min at 30 deg C, ramp temperature from PMID:21814286
- YNR042W: null, systematic mutation set, elevated temperature, ramp temperature from ambient to 30 deg C immediately, hold 1 min at 30 deg C, ramp temperature from PMID:21814286
- GSF2: null, systematic mutation set, elevated temperature, ramp temperature from ambient to 30 deg C immediately, hold 1 min at 30 deg C, ramp temperature from PMID:21814286
- PTK2: null, systematic mutation set, elevated temperature, ramp temperature from ambient to 30 deg C immediately, hold 1 min at 30 deg C, ramp temperature from PMID:21814286
- ENT3: null, systematic mutation set, elevated temperature, ramp temperature from ambient to 30 deg C immediately, hold 1 min at 30 deg C, ramp temperature from PMID:21814286
- YCR022C (uncharacterized protein): null, systematic mutation set, elevated temperature, ramp temperature from ambient to 30 deg C immediately, hold 1 min at 30 deg C, ramp temperature from PMID:21814286
- SNC2: null, systematic mutation set, elevated temperature, ramp temperature from ambient to 30 deg C immediately, hold 1 min at 30 deg C, ramp temperature from PMID:21814286
- YKL162C: null, systematic mutation set, elevated temperature, ramp temperature from ambient to 30 deg C immediately, hold 1 min at 30 deg C, ramp temperature from PMID:21814286
- UBC13: overexpression, classical genetics, elevated temperature (39°C) PMID:17090950; null, systematic mutation set, elevated temperature, ramp temperature from ambient to 30 deg C immediately, hold 1 min at 30 deg C, ramp temperature from PMID:21814286
- TIR4: null, systematic mutation set, elevated temperature, ramp temperature from ambient to 30 deg C immediately, hold 1 min at 30 deg C, ramp temperature from PMID:21814286
- HOF1: null, systematic mutation set, elevated temperature, ramp temperature from ambient to 30 deg C immediately, hold 1 min at 30 deg C, ramp temperature from PMID:21814286
- PHO84: null, systematic mutation set, elevated temperature, ramp temperature from ambient to 30 deg C immediately, hold 1 min at 30 deg C, ramp temperature from PMID:21814286
- PRE9: null, systematic mutation set, elevated temperature, ramp temperature from ambient to 30 deg C immediately, hold 1 min at 30 deg C, ramp temperature from PMID:21814286
- ROG1: null, systematic mutation set, elevated temperature, ramp temperature from ambient to 30 deg C immediately, hold 1 min at 30 deg C, ramp temperature from PMID:21814286
- ECM15: null, systematic mutation set, elevated temperature, ramp temperature from ambient to 30 deg C immediately, hold 1 min at 30 deg C, ramp temperature from PMID:21814286
- RAX1: null, systematic mutation set, elevated temperature, ramp temperature from ambient to 30 deg C immediately, hold 1 min at 30 deg C, ramp temperature from PMID:21814286
- LYS1: null, systematic mutation set, elevated temperature, ramp temperature from ambient to 30 deg C immediately, hold 1 min at 30 deg C, ramp temperature from PMID:21814286
- ARF3: null, systematic mutation set, elevated temperature, ramp temperature from ambient to 30 deg C immediately, hold 1 min at 30 deg C, ramp temperature from PMID:21814286
- DYN3: null, systematic mutation set, elevated temperature, ramp temperature from ambient to 30 deg C immediately, hold 1 min at 30 deg C, ramp temperature from PMID:21814286
- FYV7: null, systematic mutation set, elevated temperature, ramp temperature from ambient to 30 deg C immediately, hold 1 min at 30 deg C, ramp temperature from PMID:21814286
- UBC6: overexpression, classical genetics, elevated temperature (39°C) PMID:17090950
- YFS1: null, systematic mutation set, elevated temperature, ramp temperature from ambient to 30 deg C immediately, hold 1 min at 30 deg C, ramp temperature from PMID:21814286
- LYS20: null, systematic mutation set, elevated temperature, ramp temperature from ambient to 30 deg C immediately, hold 1 min at 30 deg C, ramp temperature from PMID:21814286
- RPL4A: null, systematic mutation set, elevated temperature, ramp temperature from ambient to 30 deg C immediately, hold 1 min at 30 deg C, ramp temperature from PMID:21814286
- PEA2: null, systematic mutation set, elevated temperature, ramp temperature from ambient to 30 deg C immediately, hold 1 min at 30 deg C, ramp temperature from PMID:21814286
- YIP4: null, systematic mutation set, elevated temperature, ramp temperature from ambient to 30 deg C immediately, hold 1 min at 30 deg C, ramp temperature from PMID:21814286
- RSN1: null, systematic mutation set, elevated temperature, ramp temperature from ambient to 30 deg C immediately, hold 1 min at 30 deg C, ramp temperature from PMID:21814286
- VMA5: null, systematic mutation set, elevated temperature, ramp temperature from ambient to 30 deg C immediately, hold 1 min at 30 deg C, ramp temperature from PMID:21814286
- TOS8: null, systematic mutation set, elevated temperature, ramp temperature from ambient to 30 deg C immediately, hold 1 min at 30 deg C, ramp temperature from PMID:21814286
- YGL138C: null, systematic mutation set, elevated temperature, ramp temperature from ambient to 30 deg C immediately, hold 1 min at 30 deg C, ramp temperature from PMID:21814286
- SDC25: null, systematic mutation set, elevated temperature, ramp temperature from ambient to 30 deg C immediately, hold 1 min at 30 deg C, ramp temperature from PMID:21814286
- YHC3: null, systematic mutation set, elevated temperature, ramp temperature from ambient to 30 deg C immediately, hold 1 min at 30 deg C, ramp temperature from PMID:21814286
- SNF2: null, systematic mutation set, elevated temperature, ramp temperature from ambient to 30 deg C immediately, hold 1 min at 30 deg C, ramp temperature from PMID:21814286
- SHC1: null, systematic mutation set, elevated temperature, ramp temperature from ambient to 30 deg C immediately, hold 1 min at 30 deg C, ramp temperature from PMID:21814286
- HSP12 (lipid-binding protein HSP12): null, systematic mutation set, elevated temperature, ramp temperature from ambient to 30 deg C immediately, hold 1 min at 30 deg C, ramp temperature from PMID:21814286
- PAC2: null, systematic mutation set, elevated temperature, ramp temperature from ambient to 30 deg C immediately, hold 1 min at 30 deg C, ramp temperature from PMID:21814286
- PLB3: null, systematic mutation set, elevated temperature, ramp temperature from ambient to 30 deg C immediately, hold 1 min at 30 deg C, ramp temperature from PMID:21814286
- YKL147C: null, systematic mutation set, elevated temperature, ramp temperature from ambient to 30 deg C immediately, hold 1 min at 30 deg C, ramp temperature from PMID:21814286
- SIR1: null, systematic mutation set, elevated temperature, ramp temperature from ambient to 30 deg C immediately, hold 1 min at 30 deg C, ramp temperature from PMID:21814286
- MSH1: null, systematic mutation set, elevated temperature, ramp temperature from ambient to 30 deg C immediately, hold 1 min at 30 deg C, ramp temperature from PMID:21814286
- MNS1: null, systematic mutation set, elevated temperature, ramp temperature from ambient to 30 deg C immediately, hold 1 min at 30 deg C, ramp temperature from PMID:21814286
- YKL069W (L-methionine (R)-S-oxide reductase): null, systematic mutation set, elevated temperature, ramp temperature from ambient to 30 deg C immediately, hold 1 min at 30 deg C, ramp temperature from PMID:21814286
- BPT1: null, systematic mutation set, elevated temperature, ramp temperature from ambient to 30 deg C immediately, hold 1 min at 30 deg C, ramp temperature from PMID:21814286
- YCR006C: null, systematic mutation set, elevated temperature, ramp temperature from ambient to 30 deg C immediately, hold 1 min at 30 deg C, ramp temperature from PMID:21814286
- NTA1: null, systematic mutation set, elevated temperature, ramp temperature from ambient to 30 deg C immediately, hold 1 min at 30 deg C, ramp temperature from PMID:21814286
- YAR1 (Yar1p): null, systematic mutation set, elevated temperature, ramp temperature from ambient to 30 deg C immediately, hold 1 min at 30 deg C, ramp temperature from PMID:21814286
- TDA1: null, systematic mutation set, elevated temperature, ramp temperature from ambient to 30 deg C immediately, hold 1 min at 30 deg C, ramp temperature from PMID:21814286
- YOR019W: null, systematic mutation set, elevated temperature, ramp temperature from ambient to 30 deg C immediately, hold 1 min at 30 deg C, ramp temperature from PMID:21814286
- OAC1: null, systematic mutation set, elevated temperature, ramp temperature from ambient to 30 deg C immediately, hold 1 min at 30 deg C, ramp temperature from PMID:21814286
- CLB3: null, systematic mutation set, elevated temperature, ramp temperature from ambient to 30 deg C immediately, hold 1 min at 30 deg C, ramp temperature from PMID:21814286; overexpression, systematic mutation set, elevated temperature (39°C), abrogates toxicity PMID:27693355
- YOR012W: null, systematic mutation set, elevated temperature, ramp temperature from ambient to 30 deg C immediately, hold 1 min at 30 deg C, ramp temperature from PMID:21814286
- BGL2: null, systematic mutation set, elevated temperature, ramp temperature from ambient to 30 deg C immediately, hold 1 min at 30 deg C, ramp temperature from PMID:21814286
- YER034W: null, systematic mutation set, elevated temperature, ramp temperature from ambient to 30 deg C immediately, hold 1 min at 30 deg C, ramp temperature from PMID:21814286
- AAN1: null, systematic mutation set, elevated temperature, ramp temperature from ambient to 30 deg C immediately, hold 1 min at 30 deg C, ramp temperature from PMID:21814286
- TKL1 (transketolase TKL1): null, systematic mutation set, elevated temperature, ramp temperature from ambient to 30 deg C immediately, hold 1 min at 30 deg C, ramp temperature from PMID:21814286
- ABP1: null, systematic mutation set, elevated temperature, ramp temperature from ambient to 30 deg C immediately, hold 1 min at 30 deg C, ramp temperature from PMID:21814286
- PET8: null, systematic mutation set, elevated temperature, ramp temperature from ambient to 30 deg C immediately, hold 1 min at 30 deg C, ramp temperature from PMID:21814286
